Disease: congenital myopathy 26
Species: Caenorhabditis elegans
Database: Alliance of Genome Resources disease annotations
Description: A congenital myopathy characterized by limb muscle weakness and mild motor delay apparent from infancy that has material basis in heterozygous mutation in the TUBA4A gene on chromosome 2q35.
Identifier: DOID:0061257
Synonyms: CMYO26
Parent terms: is a autosomal dominant disease; is a congenital myopathy
Evidence codes: IEA electronic annotation

Associated genes (1):
- mec-12 (Detyrosinated tubulin alpha-3 chain): implicated via orthology, IEA based on TUBA4A (Hsa)
